Organism: Caenorhabditis elegans
Source: Alliance of Genome Resources disease annotations
Evidence codes: IEA electronic annotation

Associated genes (3):
- clh-4 (Chloride channel protein): implicated via orthology, IEA based on CLCN1 (Hsa)
- clh-2 (Chloride channel protein): implicated via orthology, IEA based on CLCN1 (Hsa)
- clh-3 (Chloride channel protein;Chloride channel protein clh-3): implicated via orthology, IEA based on CLCN1 (Hsa)

Disease: Thomsen disease
A myotonia congenita that is characterized by muscle stiffness and an inability of the muscle to relax after voluntary contraction and that has material basis in heterozygous mutation in the gene encoding skeletal muscle chloride channel-1 (CLCN1) on chromosome 7q34.
Identifier: DOID:0081336
Synonyms: congenital myotonia, autosomal dominant form; generalized myotonia of Thomsen; Myotonia Congenita, Autosomal Dominant; THD; Thomsen's Disease; Thomsen Generalized Myotonia
Parent terms: is a autosomal dominant disease; is a myotonia congenita
